Organism: Schizosaccharomyces pombe
Source: Gene Ontology annotations
Aspect: biological process
Evidence codes: IEA electronic annotation

Genes annotated directly (1):
- puf3 (pumilio family RNA-binding protein Puf3): involved in, IEA

Further genes annotated to more specific terms (50):
- caf1 (CCR4-NOT core DEDD family RNase subunit Caf1)
- ccr4 (CCR4-Not complex subunit Ccr4)
- cid1 (terminal uridylyltransferase Cid1)
- cid11 (poly(A) polymerase Cid11)
- cid13 (cytoplasmic poly(A) polymerase Cid13)
- cid16 (poly(A) polymerase Cid16)
- csl4 (exosome subunit Csl4)
- cti1 (Cut3-interacting exosome subunit Cti1)
- dcp1 (mRNA-decapping complex regulatory subunit Dcp1)
- dcp2 (mRNA-decapping complex catalytic subunit Dcp2)
- dis3 (3'-5' exoribonuclease subunit Dis3)
- dis32 (3'-5'-exoribonuclease Dis32)
- edc1 (protein Edc1)
- lsm1 (mRNA-decapping complex subunit Lsm1)
- mmi1 (YTH family RNA-binding protein Mmi1)
- mot2 (CCR4-Not complex subunit Mot2)
- mpf1 (meiotic PUF family protein 1)
- mpf2 (meiotic pumilio family RNA-binding protein Mpf2)
- mtr3 (exosome complex component mtr3)
- nhm1 (m7G(5')pppN diphosphatase)
- not1 (CCR4-Not complex subunit Not1)
- not11 (protein Not11)
- not2 (CCR4-Not complex subunit Not2)
- not3 (CCR4-Not complex subunit Not3/5)
- pabp (major poly(A) binding protein Pabp/Pab1)
- pan2 (poly(A)-specific ribonuclease complex subunit Pan2)
- pan3 (poly(A)-specific ribonuclease complex subunit Pan3)
- pdc2 (topoisomerase II-associated deadenylation-dependent mRNA-decapping factor)
- ppk26 (PAN complex subunit Ppk26)
- puf1 (RNA-binding protein)
- puf2 (pumilio family RNA-binding protein Puf2)
- puf4 (RNA-binding protein)
- puf5 (pumilio family RNA-binding protein Puf5)
- rcd1 (CCR4-NOT complex subunit Rcd1)
- rnc1 (RNA-binding protein Rnc1)
- rrp4 (exosome subunit Rrp4)
- rrp40 (exosome subunit Rrp40)
- rrp41 (exosome 3'-5' phosphorolytic exoribonuclease Rrp41)
- rrp42 (exosome subunit Rrp42)
- rrp43 (exosome subunit Rrp43)
- rrp45 (exosome subunit Rrp45)
- rrp46 (exosome subunit Rrp46)
- rrp6 (exosome 3'-5' exoribonuclease subunit Rrp6)
- ski2 (Ski complex RNA helicase Ski2)
- SPOM_SPBC9B6.11C (CCR4/nocturin family endoribonuclease)
- ste13 (DExD/H-box ATP-dependent RNA helicase DHH1)
- sup35 (eRF3-like class 2 translation release factor sup35)
- tor2 (TORC1 serine/threonine protein kinase Tor2)
- vts1 (RNA hairpin-binding protein)
- zfs1 (zinc finger protein)

GO term: positive regulation of mRNA catabolic process
Any process that increases the rate, frequency, or extent of a mRNA catabolic process, the chemical reactions and pathways resulting in the breakdown of RNA, ribonucleic acid, one of the two main type of nucleic acid, consisting of a long, unbranched macromolecule formed from ribonucleotides joined in 3',5'-phosphodiester linkage.
Identifier: GO:0061014
Parent terms: is a positive regulation of catabolic process; is a regulation of mRNA catabolic process; is a positive regulation of mRNA metabolic process
Regulates: positively regulates mRNA catabolic process
Child terms with annotated genes: mRNA destabilization (50); positive regulation of nuclear mRNA surveillance of meiosis-specific transcripts (1)
